DNA ligase activity
Candida albicans SC5314, Gene Ontology annotations

Catalysis of the formation of a phosphodiester bond between the 3'-hydroxyl group at the end of one DNA chain and the 5'-phosphate group at the end of another. This reaction requires an energy source such as ATP or NAD+.

Identifier: GO:0003909
Parent terms: is a ligase activity, forming phosphoric ester bonds; is a catalytic activity, acting on DNA
Child terms with annotated genes: DNA ligase (ATP) activity (2)
Aspect: molecular function
Evidence codes: IEA electronic annotation; IGI genetic interaction; ISS sequence or structural similarity

Genes annotated directly (2):
- CAALFM_C300830CA (DNA ligase (ATP)): enables, IEA
- LIG4 (DNA ligase (ATP)): enables, IGI with SGD:S000005531 PMID:10487922; IEA; ISS PMID:8840507
